mmu-miR-18a-5p (part 2 of 2)
Mus musculus, DIANA-TarBase v9

Targets supported by HITS-CLIP, continued:
Nek3, Nek4, Nek6, Nek7, Nek9, Nelfa, Nelfcd, Nelfe, Nemf, Nemp1, Neo1, Nes, Neto2, Neu1, Neurl1a, Neurl1b, Nf1, Nfat5, Nfatc1, Nfatc2, Nfatc2ip, Nfatc3, Nfe2l1, Nfe2l2, Nfia,
Nfib, Nfic, Nfil3, Nfix, Nfkb1, Nfkbib, Nfkbid, Nfkbiz, Nfrkb, Nfs1, Nfu1, Nfx1, Nfxl1, Nfya, Ngdn, Ngrn, Nherf1, Nhlrc3, Nhsl1, Nhsl3, Niban1, Niban2, Nicn1, Nid1, Nid2,
Nif3l1, Nin, Nipa2, Nipbl, Nipsnap3b, Nisch, Nkg7, Nkiras1, Nkiras2, Nktr, Nlgn2, Nlk, Nlrc5, Nlrp3, Nme1, Nme2, Nme7, Nmt1, Nmt2, Nnt, Noc4l, Noct, Nol10, Nol11, Nol4l,
Nol6, Nol9, Nolc1, Nom1, Nono, Nop16, Nop2, Nop58, Nostrin, Notch1, Notch2, Notch3, Nox4, Npas2, Npas4, Npat, Npc1, Npc2, Npepl1, Npepps, Npm1, Npnt, Nptn, Nptx1, Nptxr,
Nr0b2, Nr1d2, Nr1h2, Nr2c1, Nr2c2, Nr2f6, Nr3c1, Nr4a1, Nr4a2, Nr4a3, Nr6a1, Nrap, Nras, Nrbp1, Nrdc, Nrip1, Nrm, Nrn1, Nrp1, Nrp2, Nsd1, Nsd2, Nsd3, Nsdhl, Nsg1,
Nsmaf, Nsrp1, Nsun4, Nt5c2, Nt5dc1, Nt5dc2, Nt5dc3, Nt5e, Ntn1, Ntn4, Nuak1, Nuak2, Nub1, Nucb1, Nucks1, Nucleolin, Nudcd1, Nudcd3, Nudt16, Nudt16l1, Nudt19, Nudt21, Nudt3, Nudt5, Nufip2,
Numa1, Numb, Nup107, Nup153, Nup155, Nup160, Nup205, Nup210, Nup214, Nup35, Nup37, Nup50, Nup54, Nup58, Nup88, Nup93, Nup98, Nus1, Nusap1, Nvl, Nxf1, Nxn, Nxpe3, Oard1, Oas2,
Oas3, Obi1, Obscn, Obsl1, Ociad1, Ocrl, Odf2, Ofd1, Oga, Ogdh, Ogfod1, Ogfod2, Ogfod3, Ogfr, Ogfrl1, Ogn, Oip5, Ola1, Olfm1, Olfml2b, Onecut1, Onecut2, Opa1, Oplah, Optn,
Orai1, Orai3, Orc2, Orc3, Orc5, Orm1, Ormdl1, Ormdl3, Os9, Osbp, Osbpl11, Osbpl2, Osbpl5, Osbpl8, Osbpl9, Oser1, Osgin1, Osgin2, Osm, Osmr, Ostc, Ostm1, Otc, Otub1, Otud1,
Otud4, Otud7b, Oxct1, Oxr1, Oxsr1, P2rx4, P2ry10, P2ry6, P3h4, P4hb, Pa2g4, Pabir2, Pabpc1, Pacs1, Pacs2, Pacsin3, Padi2, Paf1, Pafah1b1, Pafah1b2, Pafah1b3, Pag1, Paics, Paip1, Paip2,
Pak1ip1, Pak2, Pakap, Palb2, Palld, Palm, Palmd, Pals1, Pals2, Pam, Pank1, Pank2, Pank3, Panx1, Papola, Papolg, Papss1, Papss2, Paqr4, Paqr8, Paqr9, Pard6b, Parp10, Parp11, Parp14,
Parp16, Parp3, Parp4, Parp6, Parp9, Parpbp, Parva, Parvb, Parvg, Pask, Patj, Patl1, Patz1, Pax5, Paxbp1, Paxip1, Pbk, Pbrm1, Pbx1, Pbx2, Pbx3, Pbxip1, Pcbp2, Pcbp4, Pccb,
Pcdh1, Pcdh18, Pcdh19, Pcdh7, Pcdhga5, Pcdhgc3, Pced1a, Pcf11, Pcgf3, Pcgf5, Pcgf6, Pcif1, Pck1, Pck2, Pcm1, Pcmt1, Pcmtd1, Pcmtd2, Pcnp, Pcnt, Pcnx1, Pcnx3, Pcnx4, Pcolce, Pcsk6,
Pcsk9, Pcx, Pcyox1, Pcyt1a, Pdap1, Pdcd1lg2, Pdcd6, Pdcd6ip, Pdcd7, Pdcl, Pde12, Pde2a, Pde3a, Pde3b, Pde4b, Pde4d, Pde4dip, Pde5a, Pde7a, Pde8a, Pdgfc, Pdgfra, Pdgfrb, Pdha1, Pdhx,
Pdia3, Pdia5, Pdia6, Pdik1l, Pdk1, Pdk3, Pdlim1, Pdlim5, Pdlim7, Pdp1, Pdp2, Pdpk1, Pdpr, Pds5a, Pds5b, Pdxdc1, Pdzd11, Pdzd8, Pdzk1, Pea15a, Peak1, Pecam1, Pecr, Peds1, Peg10,
Peg3, Peli1, Peli2, Pepd, Per1, Per2, Pex10, Pex11a, Pex11b, Pex13, Pex14, Pex26, Pex3, Pex5, Pex6, Pfas, Pfdn1, Pfdn4, Pfkfb3, Pfkl, Pfkm, Pfkp, Pfn1, Pfn2, Pgam5,
Pgap2, Pgap4, Pggt1b, Pglyrp2, Pgm1, Pgm2l1, Pgm3, Pgp, Pgpep1, Pgrmc1, Pgrmc2, Pgs1, Phactr2, Phactr4, Phaf1, Phb2, Phc2, Phc3, Phf10, Phf11b, Phf12, Phf13, Phf14, Phf19, Phf2,
Phf20, Phf20l1, Phf21a, Phf3, Phf5a, Phf6, Phf8, Phip, Phka1, Phka2, Phkb, Phlda1, Phlda3, Phldb1, Phldb2, Phlpp2, Phpt1, Phrf1, Phtf2, Pi15, Pi4k2a, Pi4k2b, Pi4ka, Pias1, Pias2,
Pias3, Pias4, Picalm, Pid1, Piezo1, Piezo2, Piga, Pigf, Pigh, Pigk, Pigm, Pign, Pigq, Pigr, Pigt, Pigu, Pik3ap1, Pik3c2a, Pik3c2b, Pik3ca, Pik3cb, Pik3cd, Pik3cg, Pik3ip1, Pik3r1,
Pik3r3, Pik3r4, Pik3r5, Pikfyve, Pim1, Pim2, Pim3, Pink1, Pip4k2a, Pip4k2b, Pip4k2c, Pip4p2, Pip5k1a, Pip5k1b, Pip5k1c, Pipox, Pirb, Pitpna, Pitpnb, Pitrm1, Pitx2, Piwil2, Pja2, Pkd1, Pkd2,
Pkia, Pkib, Pklr, Pkm, Pkn1, Pkn2, Pknox1, Pkp1, Pla1a, Pla2g12a, Pla2g15, Pla2g6, Plaa, Plaat3, Plag1, Plagl2, Plau, Plcb3, Plcb4, Plcd3, Plcg1, Plcl2, Plcxd2, Pld1, Pld3,
Plec, Plek, Plekha1, Plekha2, Plekha3, Plekha6, Plekha7, Plekhb2, Plekhf2, Plekhg3, Plekhg5, Plekhh1, Plekhh2, Plekhj1, Plekhm1, Plekhm2, Plekhm3, Plekho1, Plekho2, Plg, Plin3, Plk1, Plk2, Plk3, Plod1,
Plod2, Plpbp, Plpp3, Plrg1, Pls3, Plscr3, Plscr4, Pltp, Plxdc2, Plxna1, Plxna2, Plxnb1, Plxnb2, Plxnd1, Pm20d2, Pmel, Pmepa1, Pmf1, Pmp22, Pmpca, Pmpcb, Pms2, Pnisr, Pnkd, Pnma8b,
Pnn, Pnpla2, Pnpla6, Pnpla7, Pnpla8, Pnpo, Pnpt1, Pnrc1, Podnl1, Pofut1, Pofut4, Pogk, Poglut2, Poglut3, Pogz, Pola1, Pola2, Pold1, Pold3, Poldip2, Poldip3, Pole, Pole3, Pole4, Polg,
Polh, Polk, Polm, Polq, Polr1b, Polr1d, Polr1f, Polr2a, Polr2b, Polr3b, Polr3c, Polr3e, Polr3f, Polr3g, Polr3h, Polr3k, Polrmt, Pom121, Pomk, Pon1, Pon2, Pop4, Pop5, Popdc1, Por,
Porcn, Postn, Pou2af1, Pou2f1, Pou2f2, Pou6f1, Ppan, Ppara, Ppard, Ppfia1, Ppfibp1, Pphln1, Pphln1-ps1, Ppic, Ppig, Ppil2, Ppil4, Ppip5k2, Ppl, Ppm1a, Ppm1b, Ppm1f, Ppm1g, Ppm1k, Ppm1m,
Ppme1, Ppp1ca, Ppp1cb, Ppp1cc, Ppp1r10, Ppp1r12a, Ppp1r16a, Ppp1r16b, Ppp1r18, Ppp1r2, Ppp1r21, Ppp1r37, Ppp1r3b, Ppp1r3c, Ppp1r3e, Ppp1r3g, Ppp1r7, Ppp1r8, Ppp1r9b, Ppp2ca, Ppp2cb, Ppp2r1a, Ppp2r2a, Ppp2r2d, Ppp2r3a,
Ppp2r5c, Ppp2r5e, Ppp3ca, Ppp3cb, Ppp3cc, Ppp3r1, Ppp4c, Ppp4r1, Ppp4r2, Ppp4r3a, Ppp4r3b, Ppp6c, Ppp6r1, Ppp6r3, Pprc1, Ppt1, Ppt2, Pptc7, Praf2, Pramel12, Prc1, Prdm1, Prdm2, Prdm4, Prdx1,
Prdx3, Preb, Prelid3b, Prelp, Prepl, Prex1, Prg4, Prim2, Prkaa2, Prkab2, Prkaca, Prkacb, Prkag1, Prkag2, Prkar1a, Prkar2a, Prkca, Prkcd, Prkch, Prkci, Prkd2, Prkd3, Prkdc, Prkx, Prlr,
Prmt1, Prmt2ip, Prmt5, Prmt6, Prnp, Proc, Prodh, Pros1, Proser1, Prpf18, Prpf19, Prpf3, Prpf38a, Prpf38b, Prpf39, Prpf40a, Prpf4b, Prps1, Prps1l3, Prps2, Prr11, Prr12, Prr14, Prr14l, Prr15,
Prr36, Prrc1, Prrc2a, Prrc2b, Prrc2c, Prrg1, Prrx1, Prune2, Psap, Psat1, Psd3, Psd4, Psen1, Psen2, Pskh1, Psma1, Psma2, Psma3, Psma6, Psma7, Psmb2, Psmb4, Psmb6, Psmb7, Psmb8,
Psmb9, Psmc2, Psmc3, Psmc4, Psmc6, Psmd1, Psmd10, Psmd11, Psmd12, Psmd2, Psmd3, Psmd4, Psmd5, Psmd6, Psmd8, Psme2b, Psme3, Psme4, Psmf1, Psmg4, Pspc1, Psrc1, Ptar1, Ptbp2, Ptbp3,
Ptcd3, Ptch1, Ptdss1, Ptdss2, Pten, Pter, Ptger4, Ptgfr, Ptgfrn, Ptgr2, Ptgr3, Ptgs1, Ptgs2, Ptk2, Ptk2b, Ptk7, Ptp4a1, Ptp4a2, Ptp4a3, Ptpa, Ptpn1, Ptpn11, Ptpn14, Ptpn2, Ptpn21,
Ptpn22, Ptpn23, Ptpn3, Ptpn4, Ptpn9, Ptpra, Ptprb, Ptprc, Ptprd, Ptprf, Ptprg, Ptprj, Ptprk, Ptpro, Ptprs, Ptrh2, Ptrhd1, Pttg1ip, Pum1, Pum2, Pura, Pus10, Pvr, Pwp1, Pwwp2a,
Pwwp3a, Pwwp3b, Pxdn, Pxk, Pxmp2, Pxmp4, Pxn, Pxylp1, Pygb, Pygo2, Pyurf, Pzp2, Qars1, Qdpr, Qki, Qng1, Qpctl, Qprt, Qrich1, Qser1, Qsox1, Qsox2, R3hcc1l, R3hdm1, R3hdm2,
R3hdm4, Rab10, Rab11b, Rab11fip1, Rab11fip2, Rab11fip3, Rab12, Rab14, Rab18, Rab1b, Rab21, Rab22a, Rab23, Rab2a, Rab2b, Rab31, Rab32, Rab33b, Rab34, Rab38, Rab3gap1, Rab3gap2, Rab3ip, Rab43, Rab5b,
Rab5c, Rab6b, Rab7b, Rab8a, Rab8b, Rabac1, Rabep1, Rabepk, Rabgap1, Rabgap1l, Rabggtb, Rabif, Rabl2, Rabl3, Rabl6, Rac2, Racgap1, Rad17, Rad21, Rad23a, Rad23b, Rad51ap1, Rad51b, Rad52, Rad54l,
Rad54l2, Rad9a, Rad9b, Rae1, Rai1, Rai14, Ralbp1, Ralgapa1, Ralgapa2, Ralgapb, Ralgps1, Raly, Ramp3, Ranbp2, Ranbp6, Ranbp9, Rangap1, Rap1a, Rap1b, Rap1gap2, Rap1gds1, Rap2b, Rap2c, Rapgef1, Rapgef2,
Rapgef4, Rapgef5, Rapgef6, Raph1, Rara, Rarb, Rarg, Rarres2, Rars1, Rars2, Rasa1, Rasa2, Rasa3, Rasa4, Rasal2, Rasal3, Rasd1, Rasgef1a, Rasgef1b, Rasgrp1, Rasip1, Rasl11b, Rassf1, Rassf2, Rassf5,
Rassf7, Rb1, Rb1cc1, Rbbp5, Rbbp6, Rbbp7, Rbbp8, Rbbp9, Rbfa, Rbfox2, Rbl1, Rbl2, Rbm12, Rbm12b2, Rbm14, Rbm15b, Rbm20, Rbm24, Rbm25, Rbm26, Rbm27, Rbm33, Rbm38, Rbm39, Rbm4,
Rbm43, Rbm47, Rbm5, Rbm6, Rbm7, Rbm8a, Rbms1, Rbpj, Rbpms, Rbsn, Rc3h1, Rc3h2, Rcan3, Rcbtb1, Rcbtb2, Rcc1, Rcc2, Rce1, Rchy1, Rcl1, Rcn1, Rcor1, Rcor3, Rdh10, Rdh5,
Rdh7, Rdx, Reck, Recql5, Reep1, Reep3, Reep4, Reep5, Reep6, Rel, Rela, Relch, Rell1, Repin1, Rere, Resf1, Rest, Retreg1, Retreg2, Retreg3, Rev1, Rev3l, Rexo1, Rexo2, Rfc1,
Rfc2, Rfc3, Rffl, Rfwd3, Rfx1, Rfx3, Rfx5, Rfx7, Rfxank, Rfxap, Rgcc, Rgl2, Rgma, Rgmb, Rgs10, Rgs11, Rgs12, Rgs19, Rgs2, Rgs3, Rhbdd1, Rhbdf1, Rheb, Rhebl1, Rhoa,
Rhobtb1, Rhobtb2, Rhobtb3, Rhoc, Rhog, Rhoq, Rhot1, Rhot2, Ric1, Ric8b, Rictor, Rif1, Rimoc1, Rin1, Rin2, Rin3, Rint1, Riok3, Riox1, Ripk1, Ripk2, Ripk3, Ripor2, Rit1, Rlf,
Rlig1, Rlim, Rmdn1, Rmnd5a, Rmnd5b, Rmp64, Rnaseh2a, Rnaseh2b, Rnd3, Rnf10, Rnf103, Rnf11, Rnf111, Rnf114, Rnf121, Rnf122, Rnf123, Rnf126, Rnf13, Rnf130, Rnf138, Rnf139, Rnf141, Rnf144b, Rnf145,
Rnf146, Rnf149, Rnf150, Rnf152, Rnf157, Rnf166, Rnf167, Rnf168, Rnf169, Rnf181, Rnf185, Rnf19a, Rnf19b, Rnf2, Rnf213, Rnf214, Rnf216, Rnf217, Rnf26, Rnf31, Rnf38, Rnf4, Rnf40, Rnf41, Rnf44,
Rnf6, Rnf8, Rnft1, Rnpc3, Rnpepl1, Ro60, Rock1, Rogdi, Rora, Rorc, Rp2, Rpa1, Rpa2, Rpa3, Rpf2, Rpgrip1l, Rph3al, Rpia, Rpl13a, Rpl14, Rpl15, Rpl23, Rpl27a, Rpl34, Rpl7l1,
Rpl8, Rplp0, Rpn1, Rpn2, Rpp38, Rprd1a, Rprd1b, Rprd2, Rps13, Rps15a, Rps2, Rps20, Rps3, Rps4x, Rps5, Rps6ka1, Rps6ka3, Rps6ka4, Rps6ka5, Rps6kb1, Rps6kb2, Rps6kc1, Rps9, Rpusd2, Rragc,
Rragd, Rras, Rras2, Rrbp1, Rreb1, Rrm1, Rrm2, Rrn3, Rrp1, Rrp1b, Rrp8, Rsad1, Rsbn1, Rsbn1l, Rsf1, Rspry1, Rsrc2, Rsrp1, Rsu1, Rtcb, Rtf1, Rtf2, Rtn2, Rtn3, Rtn4,
Rtp4, Rttn, Rubcn, Rufy2, Rufy3, Rundc1, Runx1, Runx2, Ruvbl1, Ruvbl2, Rwdd4a, Rxra, Rybp, Ryk, Ryr1, S100a13, S100a4, S100a9, S100pbp, S1pr1, S1pr2, S1pr4, S2bpcox16, Saa4, Sack1d,
Sack1g, Sack1h, Sacm1l, Sacs, Sae1, Safb, Samd4, Samd4b, Samd8, Samd9l, Samhd1, Samm50, Samsn1, Samtor, Sanbr, Sap130, Sap18b, Sap30, Sar1a, Sar1b, Saraf, Sardh, Sars1, Sart1, Sash1,
Sash3, Sass6, Satb1, Satb2, Sav1, Sbds, Sbf1, Sbf2, Sbno1, Sc5d, Scaf1, Scaf11, Scaf8, Scamp1, Scamp2, Scamp3, Scamp5, Scap, Scarf1, Scd1, Scd2, Scfd1, Scmh1, Scn9a, Scoc,
Scpep1, Scrib, Scrn2, Scrn3, Scx, Scyl1, Scyl2, Scyl3, Sdc1, Sdc2, Sdc3, Sdc4, Sdcbp, Sde2, Sdf2, Sdha, Sdhb, Sdhd, Sds, Sec11a, Sec14l1, Sec14l2, Sec16a, Sec16b, Sec22b,
Sec23a, Sec23b, Sec23ip, Sec24a, Sec24b, Sec24c, Sec24d, Sec31a, Sec61a1, Sec61a2, Sec62, Sec63, Secisbp2, Secisbp2l, Seh1l, Sel1l, Sel1l3, Selenbp1, Selenbp2, Selenof, Selenoh, Selenoi, Selenon, Selenoo, Selenop,
Selenos, Selenot, Sell, Selp, Sema3a, Sema3d, Sema3e, Sema4a, Sema4b, Sema4c, Sema4d, Sema4f, Sema6a, Sema6d, Sema7a, Senp1, Senp5, Senp6, Senp7, Senp8, Sephs1, Sepsecs, Septin1, Septin10, Septin11,
Septin2, Septin7, Septin8, Septin9, Serbp1, Serf1, Serf2, Serhl, Serinc1, Serinc2, Serinc3, Serinc5, Serp1, Serpina1e, Serpina3g, Serpina6, Serpinb6a, Serpinb6b, Serpinb9, Serpinc1, Serpind1, Serpine1, Serpine2, Serpinf1, Serpinf2,
Sertad1, Sertad2, Sesn1, Sesn2, Sesn3, Setbp1, Setd1a, Setd1b, Setd2, Setd5, Setx, Sf1, Sf3a1, Sf3a2, Sf3a3, Sf3b1, Sf3b3, Sfmbt1, Sfmbt2, Sfpq, Sfrp2, Sft2d2, Sfxn1, Sfxn3, Sfxn5,
Sgcb, Sgcg, Sgk1, Sgk2, Sgk3, Sgms1, Sgms2, Sgo2a, Sgpl1, Sgpp1, Sgsh, Sgta, Sgtb, Sh2b3, Sh2d3c, Sh3bgrl, Sh3bgrl2, Sh3bgrl3, Sh3bp2, Sh3bp4, Sh3bp5, Sh3d19, Sh3gl1, Sh3glb1, Sh3kbp1,
Sh3pxd2a, Sh3pxd2b, Sh3rf1, Shank2, Shank3, Sharpin, Shc1, Shc4, Shcbp1, Shisa4, Shisa5, Shmt2, Shoc2, Shox2, Shprh, Shq1, Shroom3, Shtn1, Siah1a, Siah2, Sidt1, Sidt2, Sigirr, Siglec1, Siglece,
Sigmar1, Sik1, Sik2, Sik3, Sike1, Sim2, Sin3a, Sin3b, Sipa1, Sipa1l1, Sipa1l2, Sirpa, Sirt4, Sirt7, Six4, Ska2, Skap2, Ski, Skic2, Skic3, Skic8, Skida1, Skil, Skp2, Sla,
Sla2, Slain2, Slamf1, Slamf6, Slamf7, Slc10a3, Slc10a5, Slc10a7, Slc11a1, Slc12a2, Slc12a6, Slc12a7, Slc14a1, Slc16a1, Slc16a10, Slc16a11, Slc16a12, Slc16a3, Slc16a6, Slc17a3, Slc17a6, Slc17a8, Slc18a2, Slc19a2, Slc1a2,
Slc1a4, Slc1a5, Slc20a2, Slc22a23, Slc22a30, Slc23a1, Slc23a2, Slc25a1, Slc25a10, Slc25a11, Slc25a12, Slc25a13, Slc25a15, Slc25a16, Slc25a17, Slc25a20, Slc25a22, Slc25a23, Slc25a24, Slc25a25, Slc25a26, Slc25a28, Slc25a32, Slc25a36, Slc25a37,
Slc25a4, Slc25a40, Slc25a44, Slc25a45, Slc25a46, Slc25a47, Slc25a5, Slc25a51, Slc26a2, Slc27a1, Slc27a2, Slc27a5, Slc29a1, Slc29a2, Slc2a1, Slc2a2, Slc2a3, Slc2a6, Slc30a1, Slc30a7, Slc30a9, Slc31a1, Slc31a2, Slc33a1, Slc35a1,
Slc35a2, Slc35a3, Slc35a4, Slc35a5, Slc35b1, Slc35b3, Slc35b4, Slc35d2, Slc35e1, Slc35f5, Slc35h1, Slc36a1, Slc36a4, Slc37a2, Slc37a3, Slc37a4, Slc38a1, Slc38a10, Slc38a12, Slc38a2, Slc38a3, Slc38a4, Slc38a6, Slc38a9, Slc39a1,
Slc39a10, Slc39a13, Slc39a14, Slc39a6, Slc39a9, Slc3a1, Slc3a2, Slc40a1, Slc41a1, Slc41a2, Slc41a3, Slc43a2, Slc43a3, Slc44a1, Slc44a2, Slc45a4, Slc46a1, Slc46a3, Slc48a1, Slc49a4, Slc4a1ap, Slc4a2, Slc4a7, Slc52a2, Slc5a3,
Slc6a13, Slc6a6, Slc6a8, Slc6a9, Slc71a2, Slc72a1, Slc75a1, Slc7a1, Slc7a11, Slc7a2, Slc7a5, Slc8a1, Slc9a1, Slc9a2, Slc9a6, Slc9a7, Slc9a8, Slc9a9, Slco1a1, Slco1b2, Slco2b1, Slco3a1, Slco4a1, Slco5a1, Slf1,
Slf2, Slfn1, Slfn2, Slfn3, Slfn5, Slirp, Slk, Slmap, Slpi, Slx9, Smad1, Smad3, Smad5, Smad6, Smad7, Smap1, Smap2, Smarca2, Smarca4, Smarcad1, Smarcc1, Smarcc2, Smc1a, Smc2, Smc3,
Smc4, Smc6, Smchd1, Smcr8, Smg1, Smg6, Smg7, Smim1, Smim10l1, Smim10l2a, Smim12, Smim13, Smim14, Smim15, Smim26, Smim7, Smim8, Smndc1, Smo, Smoc1, Smoc2, Smpdl3a, Smtnl2, Smu1, Smurf2,
Smyd2, Smyd5, Snai1, Snai2, Snap23, Snap29, Snap47, Snapc1, Snapc3, Snapc5, Snd1, Snrnp200, Snrnp70, Snrpa1, Snrpb, Snrpd1, Snta1, Sntb1, Sntb2, Snw1, Snx12, Snx13, Snx14, Snx16, Snx17,
Snx18, Snx2, Snx20, Snx21, Snx25, Snx27, Snx29, Snx30, Snx4, Snx5, Snx6, Snx7, Snx8, Snx9, Soat1, Sobp, Socs1, Socs3, Socs4, Socs5, Socs6, Socs7, Son, Sorbs2, Sorbs3,
Sord, Sorl1, Sort1, Sos1, Sos2, Sowahc, Sox11, Sox4, Sox9, Sp1, Sp100, Sp2, Sp3, Spacdr, Spag5, Spag7, Spag9, Sparc, Spart, Spata13, Spata2, Spats2, Spc25, Spcs1, Spcs2,
Spcs3, Spdl1, Specc1, Specc1l, Speg, Spen, Sphk2, Spidr, Spin4, Spindoc, Spint2, Spire1, Spn, Spop, Spopl, Spp1, Sppl2a, Sppl3, Spr, Spred1, Spred2, Spring1, Spry4, Spryd4, Spsb3,
Sptan1, Sptbn1, Sptlc1, Sptlc2, Spty2d1, Sqle, Sqstm1, Srbd1, Srcap, Srd5a1, Srebf1, Srebf2, Srek1, Srek1ip1, Srgap2, Srgap3, Sri, Srp14, Srp72, Srpk1, Srpk2, Srpra, Srrm1, Srrm2, Srrt,
Srsf1, Srsf10, Srsf11, Srsf4, Srsf5, Srsf7, Ss18, Ss18l1, Ssb, Ssbp2, Ssbp3, Ssc5d, Ssh1, Ssh2, Ssna1, Sspn, Ssr1, Ssr3, Ssr4, Ssrp1, Ssu72, Ssx2ip, St13, St3gal1, St3gal3,
St3gal4, St3gal5, St3gal6, St6gal1, St6galnac4, St8sia1, St8sia4, Stab1, Stab2, Stac2, Stag1, Stag2, Stam, Stam2, Stap1, Stard13, Stard3nl, Stard4, Stard6, Stard7, Stard9, Stat1, Stat3, Stat4, Stat5a,
Stat5b, Stat6, Stau1, Stau2, Stbd1, Stc1, Stc2, Steap4, Steep1, Stil, Stim1, Stim2, Stip1, Stk10, Stk11, Stk11ip, Stk17b, Stk24, Stk26, Stk3, Stk35, Stk38, Stk38l, Stk39, Stk4,
Stk40, Stom, Stoml1, Ston2, Stradb, Strap, Strbp, Strip1, Strn, Strn3, Strn4, Stt3a, Stt3b, Stx12, Stx2, Stx6, Stx7, Stxbp2, Stxbp3, Stxbp4, Stxbp5, Sub1, Sucla2, Suclg1, Suco,
Suds3, Sufu, Sugp1, Sulf1, Sult1a1, Sumf1, Sumo3, Sun2, Suox, Supt16, Supt20, Supt5, Supt6, Supt7l, Surf2, Surf4, Susd3, Susd6, Suv39h1, Suv39h2, Suz12, Svil, Swap70, Swt1, Syap1,
Syde1, Syk, Syncrip, Syne2, Syne3, Syngr2, Synj1, Synj2, Synpo, Synpo2, Synrg, Sypl1, Sys1, Syt11, Sytl2, Syvn1, Szrd1, Szt2, Tab1, Tab2, Tacc1, Tacc2, Tada2b, Taf1, Taf10,
Taf15, Taf1d, Taf2, Taf4, Taf5, Taf5l, Taf9b, Tafazzin, Tagap, Tagln2, Tanc1, Tanc2, Tank, Taok1, Taok2, Taok3, Tap2, Tapt1, Tarbp1, Tardbp, Tars1, Tars3, Tas1r1, Tasor, Tasor2,
Tat, Tatdn1, Tax1bp1, Tbc1d1, Tbc1d10b, Tbc1d12, Tbc1d13, Tbc1d15, Tbc1d17, Tbc1d2, Tbc1d20, Tbc1d23, Tbc1d2b, Tbc1d30, Tbc1d4, Tbc1d5, Tbc1d7, Tbc1d8, Tbc1d8b, Tbc1d9b, Tbcb, Tbccd1, Tbcd, Tbcel, Tbck,
Tbk1, Tbl1x, Tbl1xr1, Tbp, Tbrg1, Tbrg4, Tbx15, Tbx3, Tbxa2r, Tbxas1, Tcaf1, Tcaim, Tcea1, Tceal9, Tceanc2, Tcerg1, Tcf12, Tcf19, Tcf20, Tcf25, Tcf4, Tcf7l1, Tcf7l2, Tcirg1, Tcof1,
Tcp1, Tdg, Tdo2, Tdp2, Tdrd7, Tead1, Tead2, Tec, Tecpr2, Tecr, Tef, Tenm3, Tent2, Tent4a, Tent4b, Tent5a, Tent5c, Tep1, Tepsin, Tes, Tet1, Tet2, Tex10, Tex2, Tex261,
Tex264, Tex30, Tfb1m, Tfdp1, Tfe3, Tfeb, Tfg, Tfip11, Tfpi, Tfrc, Tg, Tgds, Tgfb1, Tgfb2, Tgfb3, Tgfbr1, Tgfbr2, Tgfbr3, Tgif1, Tgm1, Tgm2, Tgoln1, Tgs1, Thada, Thap1,
Thap12, Thap2, Thbd, Thbs1, Thbs2, Them6, Themis, Thoc1, Thoc2, Thoc3, Thra, Thrap3, Thumpd3, Tia1, Tiam1, Tiam2, Timcc, Timd2, Timm10, Timm10b, Timm17a, Timm44, Timm8b, Timp1, Timp2,
Timp3, Tiparp, Tirap, Tjp1, Tjp3, Tk1, Tlcd1, Tlcd3a, Tlcd4, Tle1, Tle3, Tle4, Tlk1, Tlk2, Tln1, Tln2, Tlr13, Tlr4, Tlr9, Tm4sf1, Tm6sf2, Tm7sf2, Tm9sf3, Tm9sf4, Tmbim1,
Tmbim4, Tmbim6, Tmc8, Tmcc1, Tmcc3, Tmco1, Tmco6, Tmed1, Tmed3, Tmed5, Tmed7, Tmed8, Tmed9, Tmeff1, Tmem101, Tmem106a, Tmem106b, Tmem109, Tmem115, Tmem119, Tmem120a, Tmem120b, Tmem123, Tmem126b, Tmem127,
Tmem128, Tmem129, Tmem131, Tmem131l, Tmem132a, Tmem138, Tmem141, Tmem143, Tmem147, Tmem154, Tmem161b, Tmem164, Tmem165, Tmem167, Tmem168, Tmem170, Tmem170b, Tmem175, Tmem176b, Tmem179b, Tmem182, Tmem183a, Tmem184b, Tmem186, Tmem19,
Tmem192, Tmem198b, Tmem201, Tmem203, Tmem208, Tmem209, Tmem214, Tmem223, Tmem229b, Tmem243, Tmem245, Tmem248, Tmem256, Tmem259, Tmem260, Tmem263, Tmem268, Tmem38a, Tmem38b, Tmem39a, Tmem45a, Tmem47, Tmem50b, Tmem59, Tmem60,
Tmem62, Tmem63a, Tmem63b, Tmem64, Tmem65, Tmem67, Tmem68, Tmem69, Tmem70, Tmem71, Tmem86a, Tmem86b, Tmem87a, Tmem87b, Tmem9, Tmem97, Tmem9b, Tmf1, Tmod1, Tmod3, Tmpo, Tmprss2, Tmprss6, Tmsb10, Tmt1b,
Tmtc3, Tmub2, Tmx1, Tmx3, Tmx4, Tnf, Tnfaip1, Tnfaip2, Tnfaip3, Tnfaip8, Tnfaip8l1, Tnfaip8l2, Tnfrsf10b, Tnfrsf11a, Tnfrsf13b, Tnfrsf18, Tnfrsf1a, Tnfrsf1b, Tnfrsf21, Tnfrsf22, Tnfrsf23, Tnfrsf4, Tnfrsf9, Tnfsf10, Tnfsf11,
Tnfsf8, Tnik, Tnip2, Tnks, Tnks2, Tnni1, Tnni2, Tnnt1, Tnnt2, Tnnt3, Tnpo1, Tnpo2, Tnpo3, Tnrc18, Tnrc6a, Tnrc6b, Tnrc6c, Tns1, Tns2, Tns3, Tns4, Tob1, Tob2, Toe1, Togaram1,
Tollip, Tomm20, Tomm70a, Top1, Top2a, Top2b, Top3b, Topbp1, Topors, Tor1aip1, Tor1aip2, Tor2a, Tor3a, Tor4a, Tox, Tox4, Tpcn1, Tpcn2, Tpd52l2, Tpm1, Tpm3, Tpm4, Tpmt, Tpp2, Tpr,
Tpra1, Tprg1l, Tpst2, Tpx2, Tra2a, Trabd, Trabd2b, Tradd, Traf1, Traf2, Traf3ip3, Traf6, Traf7, Trafd1, Trak1, Trak2, Tram1, Trap1, Trappc1, Trappc10, Trappc11, Trappc13, Trappc14, Trappc3, Trappc4,
Trappc5, Trappc8, Trappc9, Trem2, Trex1, Trib1, Trib2, Trim11, Trim16, Trim2, Trim23, Trim25, Trim27, Trim28, Trim3, Trim30d, Trim33, Trim34a, Trim35, Trim37, Trim41, Trim44, Trim55, Trim59, Trim63,
Trim65, Trim72, Trim8, Trio, Triobp, Trip10, Trip11, Trip12, Trip4, Trir, Trmo, Trmt10a, Trmt10c, Trmt1l, Trmt2a, Trmt2b, Trmt5, Trmt6, Trp53, Trp53bp1, Trp53i13, Trp53inp1, Trp53inp2, Trp63, Trpc1,
Trpc4ap, Trpm7, Trps1, Trrap, Tsc1, Tsc2, Tsc22d1, Tsc22d2, Tsc22d3, Tsen2, Tsg101, Tshz1, Tsnax, Tspan12, Tspan13, Tspan14, Tspan17, Tspan4, Tspan5, Tspan9, Tspo, Tspyl1, Tspyl3, Tsr1, Tst,
Tstd2, Ttbk2, Ttc13, Ttc14, Ttc21b, Ttc27, Ttc28, Ttc3, Ttc33, Ttc39b, Ttc39c, Ttc4, Ttc7, Ttc7b, Ttc8, Ttc9, Ttc9c, Ttf2, Tti1, Ttll1, Ttll12, Ttll4, Ttll7, Ttn, Ttpal,
Ttyh2, Ttyh3, Tuba1a, Tuba4a, Tubb4b, Tubb5, Tubb6, Tube1, Tubgcp5, Tubgcp6, Tuft1, Tulp3, Tusc2, Tut4, Tut7, Tvp23b, Twf1, Twf2, Twsg1, Txlna, Txn1, Txndc11, Txndc5, Txndc9, Txnip,
Txnl1, Tyk2, Tymp, Tyrobp, Tysnd1, U2af2, U2surp, Uba1, Uba2, Uba3, Uba5, Uba6, Uba7, Ubac2, Ubald1, Ubap1, Ubap2, Ubap2l, Ubash3a, Ubash3b, Ubc, Ube2a, Ube2b, Ube2d1, Ube2d2a,
Ube2d3, Ube2e1, Ube2g1, Ube2g2, Ube2j1, Ube2k, Ube2l6, Ube2q2, Ube2r2, Ube2w, Ube3a, Ube3b, Ube3c, Ube3d, Ube4a, Ubfd1, Ubiad1, Ubl3, Ubl4a, Ubn1, Ubn2, Ubp1, Ubqln1, Ubqln2, Ubr1,
Ubr2, Ubr3, Ubr4, Ubr5, Ubtf, Ubxn4, Ubxn7, Ubxn8, Uchl3, Uck2, Uckl1, Ucp2, Ufl1, Ufsp1, Ufsp2, Ugcg, Ugdh, Uggt1, Uggt2, Ugp2, Ugt1a1, Ugt1a7c, Ugt2a3, Ugt2b1, Ugt2b36,
Uhmk1, Uhrf2, Ulbp1, Ulk1, Ulk2, Ulk3, Umps, Unc119b, Unc45b, Unc50, Unc5b, Ung, Unk, Uox, Upf2, Upp1, Uqcc1, Uqcc4, Uqcr10, Uqcrc1, Uqcrc2, Uqcrfs1, Uqcrq, Urah, Urgcp,
Uri1, Urod, Usf2, Usf3, Ush2a, Usp10, Usp12, Usp14, Usp15, Usp16, Usp18, Usp19, Usp2, Usp22, Usp24, Usp25, Usp28, Usp3, Usp31, Usp32, Usp33, Usp34, Usp37, Usp38, Usp4,
Usp45, Usp47, Usp48, Usp49, Usp5, Usp53, Usp6nl, Usp7, Usp8, Usp9x, Uspl1, Ust, Utp14b, Utp20, Utp23, Utp6, Utrn, Uty, Uxs1, Vamp4, Vamp8, Vangl1, Vapa, Vapb, Vars1,
Vasn, Vasp, Vat1, Vav3, Vbp1, Vcan, Vcl, Vcpip1, Vcpkmt, Vdac1, Vdac3, Vdr, Vegfa, Vezf1, Vgll3, Vgll4, Vim, Vipas39, Virma, Vkorc1l1, Vldlr, Vma21, Vmn1r66, Vmp1, Vnn1,
Vps11, Vps13a, Vps13b, Vps13c, Vps13d, Vps16, Vps25, Vps26a, Vps26b, Vps29, Vps35, Vps35l, Vps37b, Vps39, Vps41, Vps4b, Vps50, Vps51, Vps53, Vps54, Vps8, Vrk1, Vrk3, Vsir, Vta1,
Vti1b, Vtn, Vwa5a, Vwa8, Wac, Wapl, Wars1, Wasf1, Wasf2, Washc4, Washc5, Wasl, Wbp1, Wbp1l, Wbp2, Wbp4, Wdcp, Wdfy2, Wdfy3, Wdr11, Wdr13, Wdr26, Wdr3, Wdr33, Wdr36,
Wdr37, Wdr4, Wdr43, Wdr44, Wdr45, Wdr45b, Wdr47, Wdr48, Wdr59, Wdr6, Wdr7, Wdr70, Wdr73, Wdr76, Wdr77, Wdr81, Wdr82, Wdr83os, Wdtc1, Wee1, Wfs1, Whamm, Wipf1, Wipf2, Wipi1,
Wls, Wnk1, Wrnip1, Wsb1, Wtap, Wtip, Wwp1, Wwp2, Wwtr1, Xab2, Xbp1, Xiap, Xk, Xkr5, Xkr8, Xndc1, Xpa, Xpnpep1, Xpo1, Xpo5, Xpo6, Xpo7, Xpot, Xpr1, Xrcc2,
Xrcc4, Xrcc6, Xrn1, Xrn2, Xtbd1, Xylt2, Yaf2, Yap1, Yeats2, Yeats4, Yes1, Yif1a, Yif1b, Yipf3, Yipf5, Yipf6, Yjefn3, Ylpm1, Yme1l1, Yod1, Ypel2, Ypel3, Ypel4, Ypel5, Ythdc1,
Ythdf1, Ythdf2, Ythdf3, Ywhab, Ywhae, Ywhag, Yy1, Zap70, Zbed3, Zbed6, Zbp1, Zbtb1, Zbtb10, Zbtb11, Zbtb18, Zbtb20, Zbtb33, Zbtb34, Zbtb35, Zbtb38, Zbtb39, Zbtb4, Zbtb41, Zbtb43, Zbtb44,
Zbtb46, Zbtb47, Zbtb48, Zbtb5, Zbtb6, Zbtb7a, Zbtb7b, Zbtb9, Zc3h12c, Zc3h12d, Zc3h13, Zc3h14, Zc3h15, Zc3h6, Zc3h7a, Zc3h7b, Zc3hav1, Zc3hav1l, Zc3hc1, Zc4h2, Zcchc10, Zcchc14, Zcchc2, Zcchc24, Zcchc8,
Zdhhc1, Zdhhc12, Zdhhc13, Zdhhc17, Zdhhc20, Zdhhc21, Zdhhc24, Zdhhc5, Zdhhc6, Zdhhc8, Zdhhc9, Zeb1, Zeb2, Zer1, Zfand2a, Zfand3, Zfand5, Zfand6, Zfat, Zfc3h1, Zfhx2, Zfhx3, Zfhx4, Zfp1, Zfp101,
Zfp106, Zfp113, Zfp119b, Zfp141, Zfp142, Zfp143, Zfp148, Zfp169, Zfp207, Zfp213, Zfp217, Zfp236, Zfp24, Zfp26, Zfp266, Zfp27, Zfp275, Zfp280b, Zfp280c, Zfp280d, Zfp281, Zfp282, Zfp292, Zfp317, Zfp322a,
Zfp326, Zfp334, Zfp354c, Zfp36, Zfp362, Zfp365, Zfp367, Zfp369, Zfp36l2, Zfp384, Zfp39, Zfp397, Zfp398, Zfp407, Zfp408, Zfp41, Zfp410, Zfp438, Zfp444, Zfp445, Zfp451, Zfp46, Zfp462, Zfp473, Zfp512,
Zfp512b, Zfp513, Zfp516, Zfp518a, Zfp518b, Zfp52, Zfp53, Zfp532, Zfp54, Zfp568, Zfp574, Zfp58, Zfp592, Zfp597, Zfp598, Zfp599, Zfp60, Zfp606, Zfp608, Zfp609, Zfp618, Zfp619, Zfp62, Zfp638, Zfp644,
Zfp652, Zfp654, Zfp655, Zfp664, Zfp677, Zfp697, Zfp703, Zfp704, Zfp706, Zfp707, Zfp708, Zfp710, Zfp712, Zfp715, Zfp719, Zfp729a, Zfp729b, Zfp740, Zfp746, Zfp748, Zfp758, Zfp763, Zfp770, Zfp772, Zfp777,
Zfp800, Zfp81, Zfp827, Zfp830, Zfp831, Zfp866, Zfp87, Zfp871, Zfp9, Zfp90, Zfp91, Zfp930, Zfp933, Zfp942, Zfp948, Zfp951, Zfp958, Zfp961, Zfp971, Zfp994, Zfpm1, Zfr, Zfta, Zfx, Zfyve16,
Zfyve21, Zhx1, Zhx2, Zhx3, Zkscan1, Zkscan17, Zkscan3, Zmat3, Zmat5, Zmiz1, Zmiz2, Zmpste24, Zmym2, Zmym3, Zmym4, Zmym5, Zmynd11, Zmynd8, Zng1, Znhit1, Znrf1, Znrf2, Znrf3, Zpr1, Zranb1,
Zranb2, Zranb3, Zrsr2, Zscan21, Zscan26, Zswim1, Zswim3, Zswim4, Zswim5, Zswim8, Zxdb, Zxdc, Zyg11a, Zyg11b, Zyx, Zzef1, Zzz3

Targets supported by HITS-CLIP, Western Blot (2):
- Smad2 (SMAD family member 2)
- Smad4 (SMAD family member 4)

Targets supported by HITS-CLIP, qCLASH (62):
- Upf1 (UPF1 RNA helicase and ATPase)
- Copg1 (coatomer protein complex, subunit gamma 1)
- Znfx1 (zinc finger, NFX1-type containing 1)
- Prdx4 (peroxiredoxin 4)
- Rpl4 (ribosomal protein L4)
- Dcbld2 (discoidin, CUB and LCCL domain containing 2)
- Jmjd1c (jumonji domain containing 1C)
- Luc7l2 (LUC7-like 2 (S. cerevisiae))
- Tmem11 (transmembrane protein 11)
- Cep43 (centrosomal protein 43)
- Dnase1l3 (deoxyribonuclease 1-like 3)
- Zbtb37 (zinc finger and BTB domain containing 37)
- Cops4 (COP9 signalosome subunit 4)
- Ppp1r15b (protein phosphatase 1, regulatory subunit 15B)
- 2510009E07Rik (RIKEN cDNA 2510009E07 gene)
- Pomt2 (protein-O-mannosyltransferase 2)
- AI987944 (expressed sequence AI987944)
- Ddx21 (DExD box helicase 21)
- Med13l (mediator complex subunit 13-like)
- Atxn2l (ataxin 2-like)
- Gigyf1 (GRB10 interacting GYF protein 1)
- Uso1 (USO1 vesicle docking factor)
- Diaph2 (diaphanous related formin 2)
- 2510039O18Rik (RIKEN cDNA 2510039O18 gene)
- Rbm15 (RNA binding motif protein 15)
- Atxn1l (ataxin 1-like)
- Birc6 (baculoviral IAP repeat-containing 6)
- Rack1 (receptor for activated C kinase 1)
- Spryd3 (SPRY domain containing 3)
- Rad51c (RAD51 paralog C)
- Setd7 (SET domain containing (lysine methyltransferase) 7)
- Xpo4 (exportin 4)
- Pan3 (PAN3 poly(A) specific ribonuclease subunit)
- Brwd1 (bromodomain and WD repeat domain containing 1)
- Zfyve26 (zinc finger, FYVE domain containing 26)
- Tor1b (torsin family 1, member B)
- Ogt (O-linked N-acetylglucosamine (GlcNAc) transferase (UDP-N-acetylglucosamine:polypeptide-N-acetylglucosaminyl transferase))
- Cebpb (CCAAT/enhancer binding protein beta)
- Zfp433 (zinc finger protein 433)
- Pin1 (peptidyl-prolyl cis/trans isomerase, NIMA-interacting 1)
- Ctso (cathepsin O)
- Armc8 (armadillo repeat containing 8)
- Bnip3 (BCL2/adenovirus E1B interacting protein 3)
- Prdx6 (peroxiredoxin 6)
- Tm9sf2 (transmembrane 9 superfamily member 2)
- Ptbp1 (polypyrimidine tract binding protein 1)
- Ube2z (ubiquitin-conjugating enzyme E2Z)
- Rigi (RNA sensor RIG-I)
- Purb (purine rich element binding protein B)
- Kdm2a (lysine (K)-specific demethylase 2A)
- Dot1l (DOT1 like histone lysine methyltransferase)
- Prpf8 (pre-mRNA processing factor 8)
- Anapc4 (anaphase promoting complex subunit 4)
- Vps72 (vacuolar protein sorting 72)
- Zfp36l1 (zinc finger protein 36, C3H type-like 1)
- Tet3 (tet methylcytosine dioxygenase 3)
- Gba2 (glucosidase beta 2)
- Lnpep (leucyl/cystinyl aminopeptidase)
- Rock2 (Rho-associated coiled-coil containing protein kinase 2)
- Cfp (complement factor properdin)
- Fbxo28 (F-box protein 28)
- Nploc4 (NPL4 homolog, ubiquitin recognition factor)

Targets supported by qCLASH (23):
2510002D24Rik Acad9 Brat1 Dennd3 Ehmt2 Eid2b Gapdh H2-Q6 Hmga1b Il9r Myg1 Padi3 Padi4 Parm1 Pcna Rdh11 Rpusd3 Timm50 Tuba1b Vps37a Zfp335 Zgpat Zmat1
